# ERBB2-ERBB3 signaling pathway

Organism: Mus musculus
Source: Gene Ontology annotations
Aspect: biological process
Evidence codes: IBA biological aspect of ancestor; IDA direct assay; IEA electronic annotation; IMP mutant phenotype; ISO sequence orthology

The series of molecular signals initiated by binding of a ligand to a ERBB3 receptor on the surface of a cell, followed by transmission of the signal by a heterodimeric complex of ERBB2 and ERBB3. ERBB2, which does not bind any known ligand, is activated through formation of a heterodimer with another ligand-activated ERBB family member such as ERBB3. ERBB3 also has impaired kinase activity and relies on ERBB2 for activation and signal transmission.

Genes annotated directly (13):
- Erbb2 (erb-b2 receptor tyrosine kinase 2): involved in, IMP PMID:10399934; IMP (part of Schwann cell development; part of myelination) PMID:10704452; IDA PMID:8702723; IDA PMID:9742126
- Erbb3 (erb-b2 receptor tyrosine kinase 3): involved in, IMP PMID:18760695; IDA PMID:8702723; IMP PMID:9338783; IDA PMID:9742126
- Grb2 (growth factor receptor bound protein 2): involved in, ISO PMID:11173924
- Hras (Hras proto-oncogene, GTPase): involved in, ISO PMID:11173924
- Map2k1 (mitogen-activated protein kinase kinase 1): involved in, IDA PMID:24493648; IEA
- Map2k2 (mitogen-activated protein kinase kinase 2): involved in, IDA PMID:24493648; IEA
- Mapk1 (mitogen-activated protein kinase 1): involved in, IDA PMID:24493648
- Mapk3 (mitogen-activated protein kinase 3): involved in, IDA PMID:24493648
- Myoc (myocilin): involved in, IDA PMID:23897819
- Nrg1 (neuregulin 1): involved in, IMP PMID:18760695; IDA PMID:21220101; IDA PMID:30535360; IMP PMID:7477375; 2 more
- Nrg2 (neuregulin 2): involved in, IDA PMID:9742126
- Raf1 (Raf1 proto-oncogene, serine/threonine kinase): involved in, IDA PMID:24493648
- Sos1 (SOS Ras/Rac guanine nucleotide exchange factor 1): involved in, ISO PMID:11173924

Identifier: GO:0038133
Synonyms: ERBB2-ERBB3 signalling pathway; HER2-HER3 signaling pathway
Parent terms: is a ERBB2 signaling pathway; is a ERBB3 signaling pathway
